Phenotype: Adrenocorticotropin receptor defect
Species: Homo sapiens
Database: Human Phenotype Ontology gene annotations
Description: Adrenal insufficiency secondary to a defect in the ACTH receptor.
Identifier: HP:0008259
Synonyms: ACTH receptor defect; ACTHR defect; Adrenocorticotropic hormone-resistant adrenal insufficiency
Parent terms: is a Central adrenal insufficiency

Genes with this phenotype in their diseases (1):
- AAAS (aladin WD repeat nucleoporin): triple-A syndrome (OMIM:231550)
